Disease: Athyreosis
Species: Homo sapiens
Database: Orphanet rare diseases and associated genes
Description: A rare form of thyroid dysgenesis characterized by complete absence of thyroid tissue that results in primary congenital hypothyroidism, a permanent thyroid deficiency that is present from birth.
Identifier: ORPHA:95713
Parent terms: is a Congenital hypothyroidism due to developmental anomaly

Associated genes (6):
- FOXE1 (forkhead box E1): candidate gene tested, (not yet assessed) PMID:28455095
- NKX2-1 (NK2 homeobox 1): candidate gene tested, (not yet assessed) PMID:28455095
- NKX2-5 (NK2 homeobox 5): disease-causing germline mutation(s), PMID:16418214 PMID:25905381
- PAX8 (paired box 8): disease-causing germline mutation(s) (loss of function), PMID:25905381
- SLC26A4 (solute carrier family 26 member 4): disease-causing germline mutation(s) (loss of function), PMID:24248179
- TSHR (thyroid stimulating hormone receptor): disease-causing germline mutation(s) (loss of function), PMID:14725684
